# GO0071285 cellular response to lithium ion

Organism: Homo sapiens
Source: miEAA, miRWalk GO mature

microRNAs (45):
- hsa-let-7b-5p
- hsa-let-7c-5p
- hsa-miR-1-3p
- hsa-miR-103a-3p
- hsa-miR-106a-5p
- hsa-miR-122-5p
- hsa-miR-1226-3p
- hsa-miR-124-3p
- hsa-miR-125b-5p
- hsa-miR-1260b
- hsa-miR-130a-3p
- hsa-miR-130b-3p
- hsa-miR-132-3p
- hsa-miR-138-5p
- hsa-miR-146a-5p
- hsa-miR-148a-3p
- hsa-miR-149-5p
- hsa-miR-16-5p
- hsa-miR-181a-5p
- hsa-miR-190a-5p
- hsa-miR-192-5p
- hsa-miR-193a-5p
- hsa-miR-193b-3p
- hsa-miR-196a-5p
- hsa-miR-20b-5p
- hsa-miR-21-5p
- hsa-miR-215-5p
- hsa-miR-218-5p
- hsa-miR-221-3p
- hsa-miR-222-3p
- hsa-miR-24-3p
- hsa-miR-25-3p
- hsa-miR-26b-5p
- hsa-miR-27b-3p
- hsa-miR-296-5p
- hsa-miR-30c-5p
- hsa-miR-320a-3p
- hsa-miR-335-5p
- hsa-miR-369-5p
- hsa-miR-378a-3p
- hsa-miR-423-3p
- hsa-miR-504-5p
- hsa-miR-744-5p
- hsa-miR-9-5p
- hsa-miR-98-5p
